GO term: positive regulation of septation initiation signaling
Species: Candida dubliniensis CD36
Database: Gene Ontology annotations
Description: Any process that activates or increases the frequency, rate or extent of septation initiation signaling.
Identifier: GO:0031031
Synonyms: positive regulation of septation initiation network; positive regulation of septation initiation signalling; up regulation of septation initiation signaling; up-regulation of septation initiation signaling; upregulation of septation initiation signaling
Parent terms: is a regulation of septation initiation signaling; is a positive regulation of small GTPase mediated signal transduction
Regulates: positively regulates septation initiation signaling
Aspect: biological process
Evidence codes: IEA electronic annotation

Genes annotated directly: acts upstream of or within, IEA (4):
- MOB1 (Mob1p)
- CDC28 (cyclin-dependent serine/threonine-protein kinase)
- CDC5 (polo kinase)
- CDC14 (phosphoprotein phosphatase)
